# D-glutamine and D-glutamate metabolic pathway

Organism: Homo sapiens
Source: Rat Genome Database Pathway Ontology annotations
Evidence codes: IEA electronic annotation

Those metabolic reactions involving D-glutamine and D-glutamate as depicted in the KEGG diagram. D-glutamic acid is naturally found primarily in the cell wall of certain bacteria.

Genes annotated directly: IEA from KEGG (4):
- GLS (glutaminase)
- GLS2 (glutaminase 2)
- GLUD1 (glutamate dehydrogenase 1)
- GLUD2 (glutamate dehydrogenase 2)

Identifier: PW:0000081
Parent terms: is a metabolic pathway of other amino acids
